microRNA set: CDR2L
Species: Homo sapiens
Database: miEAA, NPInter mature

microRNAs (22):
- hsa-miR-1207-3p
- hsa-miR-1291
- hsa-miR-1293
- hsa-miR-1297
- hsa-miR-145-3p
- hsa-miR-194-3p
- hsa-miR-216b-5p
- hsa-miR-26a-2-3p
- hsa-miR-26b-3p
- hsa-miR-3147
- hsa-miR-3150a-3p
- hsa-miR-3153
- hsa-miR-3175
- hsa-miR-3200-3p
- hsa-miR-323a-3p
- hsa-miR-33a-3p
- hsa-miR-33b-3p
- hsa-miR-4465
- hsa-miR-5195-3p
- hsa-miR-615-3p
- hsa-miR-769-3p
- hsa-miR-877-3p
